Structure: olfactory receptor cell
Species: Danio rerio
Database: Alliance of Genome Resources curated wild-type expression
Identifier: ZFA:0009125
Synonyms: olfactory receptor neuron; olfactory sensory neuron; Schultze's cell
Parent terms: is a chemoreceptor cell; part of olfactory system
Child terms with annotated genes: ciliated olfactory receptor neuron (7); microvillous olfactory receptor neuron (3); crypt olfactory receptor neuron (4)
Aspect: zebrafish anatomy

Genes expressed here (24):
- anos1a (anosmin 1a): (Pharyngula:Prim-25, immunohistochemistry) PMID:19464344; (Segmentation:26+ somites, immunohistochemistry) PMID:19464344; 1 more
- chrna2a (cholinergic receptor nicotinic alpha 2a subunit): (Pharyngula:Prim-15, immunohistochemistry) PMID:24738729
- cnrip1a (cannabinoid receptor interacting protein 1a): (Hatching:Long-pec, RNA in situ) PMID:28687732
- gucy1b2 (guanylate cyclase 1, soluble, beta 2): (Adult, RNA in situ) PMID:26108469
- gucy2f (guanylate cyclase 2F, retinal): (Adult, RNA in situ) PMID:26108469
- ldb3a (LIM domain binding 3a): (Hatching:Long-pec, RNA in situ) PMID:17937393
- npy1r (neuropeptide Y receptor Y1): (Adult, RNA in situ) PMID:34359098
- nrp1a (neuropilin 1a): (Hatching:Long-pec, RNA in situ) PMID:29385124; (Hatching:Pec-fin, RNA in situ) PMID:29385124; 1 more
- olfcg1 (olfactory receptor C family, g1): (Adult, RNA in situ) PMID:26108469
- olfcq1 (olfactory receptor C family, q1): (Adult, RNA in situ) PMID:26108469
- or30bt1 (odorant receptor family 30, subfamily BT, member 1): (Adult, RNA in situ) PMID:8917589
- or30bx1 (odorant receptor, family 30, subfamily BX, member 1): (Adult, RNA in situ) PMID:8917589
- or40a1 (odorant receptor, family 40, subfamily A, member 1): (Adult, RNA in situ) PMID:28717156; (Adult, RNA in situ) PMID:8917589
- or42c3 (odorant receptor, family 42, subfamily C, member 3): (Adult, RNA in situ) PMID:26108469
- or55e1 (odorant receptor, family 55, subfamily E, member 1): (Adult, RNA in situ) PMID:28717156; (Adult, RNA in situ) PMID:8917589
- or6at1 (odorant receptor, family 6, subfamily AT, member 1): (Adult, RNA in situ) PMID:28717156; (Adult, RNA in situ) PMID:26108469
- ora3.1 (olfactory receptor class A related 3, tandem duplicate 1): (Adult, RNA in situ) PMID:26108469
- ora5 (olfactory receptor class A related 5): (Adult, RNA in situ) PMID:26108469
- prdm14 (PR domain containing 14): (Segmentation:20-25 somites, RNA in situ) PMID:23136389
- taar15 (trace amine associated receptor 15): (Adult, RNA in situ) PMID:26108469
- trpc2a (transient receptor potential cation channel subfamily C member 2a): (Hatching:Long-pec, RNA in situ) PMID:24038627; (Larval:Day 5, RNA in situ) PMID:24038627; 1 more
- trpc2b (transient receptor potential cation channel subfamily C member 2b): (Hatching:Long-pec, RNA in situ) PMID:24038627; (Pharyngula:Prim-5, RNA in situ) PMID:24038627; 1 more
- trpc7a (transient receptor potential cation channel, subfamily C, member 7a): (Pharyngula:Prim-5, RNA in situ) PMID:24038627; (Larval:Day 5, RNA in situ) PMID:24038627; 2 more
- trpm2 (transient receptor potential cation channel, subfamily M, member 2): (Larval:Day 5, RNA in situ) PMID:23908157; (Hatching:Long-pec, RNA in situ) PMID:23908157; 1 more

Further genes annotated to more specific terms (12):
- cnga4 (cyclic nucleotide gated channel subunit alpha 4)
- cc2d2a (coiled-coil and C2 domain containing 2A)
- calb2b (calbindin 2b)
- vmn2r1 (vomeronasal 2, receptor 1)
- rltgr (RAMP-like triterpene glycoside receptor)
- kcnn1b (potassium calcium-activated channel subfamily N member 1b)
- ora4 (olfactory receptor class A related 4)
- bdnf (brain derived neurotrophic factor)
- gnaia (guanine nucleotide binding protein (G protein), alpha inhibiting activity polypeptide a)
- ompb (olfactory marker protein b)
- trpv4 (transient receptor potential cation channel, subfamily V, member 4)
- arl13b (ARF like GTPase 13B)
